regulation of recycling endosome localization within postsynapse
Macaca mulatta, Gene Ontology annotations

Any process that modulates the frequency, rate or extent of transport or maintenance of location of a postsynaptic recycling endosome within the postsynapse.

Identifier: GO:0099158
Parent terms: is a regulation of intracellular transport; is a regulation of synaptic vesicle recycling
Regulates: regulates synaptic vesicle recycling via endosome
Aspect: biological process
Evidence codes: IBA biological aspect of ancestor

Genes annotated directly (1):
- GRIPAP1 (GRIP1 associated protein 1): involved in, IBA
